Phenotype: lung situs inversus
Species: Mus musculus
Database: Mouse Genome Informatics, Mammalian Phenotype annotations of single-gene genotypes
Description: anomaly in the asymmetry of the lung such that lung lobes on both the left and right side have the morphology normally seen on the opposite side of the body
Identifier: MP:0010854
Synonyms: pulmonary situs inversus
Parent terms: is a heterotaxia; is a abnormal lung position or orientation
Child terms with annotated genes: bronchial situs inversus (2)

Genes whose perturbation gives this phenotype (13):
- Anks6 (ankyrin repeat and sterile alpha motif domain containing 6): Anks6<tm1b(KOMP)Wtsi>/Anks6<tm1b(KOMP)Wtsi>
- Ccdc40 (coiled-coil domain containing 40): Ccdc40<lnks>/Ccdc40<lnks> PMID:21131974
- Cfap45 (cilia and flagella associated protein 45): Cfap45<em1Hmd>/Cfap45<em1Hmd> PMID:33139725
- Dnaaf4 (dynein axonemal assembly factor 4): Dnaaf4<b2b811.1Clo>/Dnaaf4<b2b811.1Clo> PMID:23872636; Dnaaf4<tm1.2Jjlo>/Dnaaf4<tm1.2Jjlo> PMID:23872636
- Dnah5 (dynein, axonemal, heavy chain 5): Dnah5<b2b016Clo>/Dnah5<b2b016Clo>
- Foxj1 (forkhead box J1): Foxj1<tm1Bph>/Foxj1<tm1Bph> PMID:16325766
- Invs (inversin): Invs<inv>/Invs<inv> PMID:9664638; Invs<inv>/Invs<inv> PMID:16325766
- Megf8 (multiple EGF-like-domains 8): Megf8<hlb611>/Megf8<hlb611> PMID:34486668
- Mgrn1 (mahogunin, ring finger 1): Mgrn1<md-nc>/Mgrn1<md-nc> PMID:17075880; Mgrn1<md-2J>/Mgrn1<md-2J> PMID:17075880
- Mns1 (meiosis-specific nuclear structural protein 1): Mns1<tm1Jw>/Mns1<tm1Jw> PMID:22396656
- Mosmo (modulator of smoothened): Mosmo<em1Rroh>/Mosmo<em1Rroh> PMID:34486668
- Odad4 (outer dynein arm complex subunit 4): Odad4<em#Omra>/Odad4<em#Omra> PMID:27486780
- Zic3 (zinc finger protein of the cerebellum 3): Zic3<tm1Bca>/Y PMID:23184148; Zic3<tm1Bca>/Zic3<tm1Bca> PMID:11959836; Zic3<tm1Bca>/Y PMID:11959836; 1 more

Further genes annotated to more specific terms (2):
- Ciroz (ciliated left-right organizer protein containing ZP-N domains)
- Dnai1 (dynein axonemal intermediate chain 1)
